Organism: Homo sapiens
Source: MSigDB 2026.2.Hs, BioCarta pathways

Members (12):
CD2, CD247, CD28, CD3D, CD3E, CD3G, CD8A, ICAM1, ITGAL, ITGB2, PTPRC, THY1

Set: BIOCARTA_TCYTOTOXIC_PATHWAY
T Cytotoxic Cell Surface Molecules. Cytotoxic T cells are a key part of the cellular immune response, killing cells that display foreign antigen on their surface, primarily virus-infected cells. Transformed cells can also be detected and eliminated by cytotoxic T cells. There are two mechanisms by which activated cytotoxic T cells kill cells presenting specific antigen. One method involves the release of secretory granules containing perforin and granzyme to induce lysis of the targeted cell. Cytotoxic T cells also express Fas ligand to bind to Fas on target cells and induce apoptosis. Communication with and interaction with other cell types is essential for cytotoxic T cell function. Distinct types of T cells are characterized and their activities determined by the proteins they express on their cell surface. Cytotoxic T cells will only respond to antigen presented on the surface of cells bound to MHC I proteins, not antigens present in solution. The T cell receptor, with the multiprotein CD3 complex, is responsible for the recognition of specific antigens, triggering the activation and proliferation of cells. Cytotoxic T cell activation also requires additional signals provided by helper T cells in addition to signals provided by antigen-presenting cells. Thy1 provides a general marker of T cells, and the presence of CD8 protein that binds to MHC distinguishes cytotoxic T cells from CD4 positive helper T cells. CD28 expressed by T cells acts as a costimulatory signal with the T cell receptor when it binds its ligand, a B-7 coreceptor, on antigen-presenting cells. Inappropriate regulation of the costimulatory signal can lead to too great or too small of an immune response. Interaction of activated cytotoxic T cells is aided by increased expression of LFA-1, a cell-adhesion molecule that binds to ICAM on target cells. CD2 is a T cell adhesion molecule. Mice with a disrupted CD2 gene are largely normal and appear to have a normal immune system, but CD2 on cytotoxic T cells may assist in interaction with target cells.
